ventral habenular nucleus
Danio rerio, Alliance of Genome Resources curated wild-type expression

Habenular nucleus positioned ventromedially to the dorsal habenular nuclei. The ventral habenular nuclei are paired and symmetrical, each have a conical shape defined by a wide rostral end, occupying the entire anterior region of the habenula, and a narrow caudal end. The axons of the ventral habenular nucleus passed laterally through the interpeduncular nucleus and projected to the ventral part of the median raphe.  The ventral habenular nucleus is homolog mammalian lateral habenular nucleus.

Identifier: ZFA:0000302
Parent terms: is a brain nucleus; part of habenula
Aspect: zebrafish anatomy

Genes expressed here (43):
- id3 (inhibitor of DNA binding 3): (Adult, RNA in situ) PMID:26107416
- id4 (inhibitor of DNA binding 4): (Adult, RNA in situ) PMID:26107416
- pcp4a (Purkinje cell protein 4a): (Larval:Day 5, RNA in situ) PMID:16506201
- mir92b (microRNA 92b): (Adult, RNA in situ) PMID:17711588
- dre-mir-153a (microRNA 153a): (Adult, RNA in situ) PMID:17711588
- aoc1 (amine oxidase copper containing 1): (Larval:Day 4, RNA in situ) PMID:24327734; (Larval:Day 4, RNA in situ) PMID:24753112; 5 more
- mbnl3 (muscleblind-like splicing regulator 3): (Larval:Day 4, RNA in situ) PMID:24753112
- pgr (progesterone receptor): (Adult, immunohistochemistry) PMID:22140581
- mt2 (metallothionein 2): (Adult, RNA in situ) PMID:26571427
- anos1b (anosmin 1b): (Adult, RNA in situ) PMID:22472058
- mtbl (metallothionein-B-like): (Adult, RNA in situ) PMID:26571427
- septin8b (septin 8b): (Adult, RNA in situ) PMID:28414113
- gpr151 (G protein-coupled receptor 151): (Adult, immunohistochemistry) PMID:33692406
- chatb (choline O-acetyltransferase b): (Larval:Day 4, RNA in situ) PMID:24327734
- tubb5 (tubulin, beta 5): (Larval:Days 7-13, RNA in situ) PMID:29576475
- slc18a3b (solute carrier family 18 member 3b): (Larval:Day 4, RNA in situ) PMID:24327734; (Hatching:Long-pec, RNA in situ) PMID:26116173
- septin3 (septin 3): (Adult, RNA in situ) PMID:28261064
- cpne4a (copine 4a): (Larval:Days 7-13, RNA in situ) PMID:29576475
- rbfox1 (RNA binding fox-1 homolog 1): (Adult, RNA in situ) PMID:38374212
- kctd12.2 (potassium channel tetramerization domain containing 12, tandem duplicate 2): (Larval:Day 4, RNA in situ) PMID:24753112; (Larval:Day 4, immunohistochemistry) PMID:21734278
- gpr139 (G protein-coupled receptor 139): (Adult, RNA in situ) PMID:33692406
- mpripb (myosin phosphatase Rho interacting protein b): (Adult, RNA in situ) PMID:29576475
- gng8 (G protein subunit gamma 8): (Larval:Day 4, RNA in situ) PMID:24753112
- zbtb18 (zinc finger and BTB domain containing 18): (Adult, RNA in situ) PMID:26107416
- id2b (inhibitor of DNA binding 2b): (Adult, RNA in situ) PMID:26107416
- kiss1 (KiSS-1 metastasis suppressor): (Juvenile:Days 45-89, immunohistochemistry) PMID:25406015; (Adult, immunohistochemistry) PMID:33692406; 3 more
- id2a (inhibitor of DNA binding 2a): (Adult, RNA in situ) PMID:26107416
- tac3a (tachykinin precursor 3a): (Adult, RNA in situ) PMID:22689988
- anos1a (anosmin 1a): (Adult, RNA in situ) PMID:22472058
- slco1c1 (solute carrier organic anion transporter family, member 1C1): (Adult, RNA in situ) PMID:31797746
- zgc:173443 (zgc:173443): (Adult, RNA in situ) PMID:29576475
- foxd7 (forkhead box D7): (Larval:Protruding-mouth, RNA in situ) PMID:31917260
- pcdh10a (protocadherin 10a): (Adult, RNA in situ) PMID:20107084
- prr12b (proline rich 12b): (Adult, RNA in situ) PMID:38674426
- septin8a (septin 8a): (Adult, RNA in situ) PMID:28414113
- wnt11 (wingless-type MMTV integration site family, member 11): (Larval:Days 7-13, RNA in situ) PMID:29576475
- cd82a (CD82 molecule a): (Adult, RNA in situ) PMID:29576475
- septin5a (septin 5a): (Adult, RNA in situ) PMID:28261064
- septin5b (septin 5b): (Adult, RNA in situ) PMID:28261064
- pyya (peptide YYa): (Larval:Days 7-13, RNA in situ) PMID:29576475
- spred2b (sprouty related EVH1 domain containing 2b): (Adult, RNA in situ) PMID:27427471
- bpifcl (BPI fold containing family C, like): (Juvenile:Days 45-89, RNA in situ) PMID:28801581; (Adult, RNA in situ) PMID:28801581
- lratd2a (LRAT domain containing 2a): (Larval:Day 4, RNA in situ) PMID:23734103; (Larval:Day 5, RNA in situ) PMID:34878403; 1 more
